Compound: PD228716
Species: Homo sapiens
Database: Probes & Drugs

Targets (4):
- HSF1 (heat shock transcription factor 1): cellular pActivity 4.76
- HTT (huntingtin): biochemical pActivity 4.45
- TGR: biochemical pActivity 4.45
- TP53 (tumor protein p53): biochemical pActivity 4.7
